Gene list: Schnitzler Syndrome
Species: Homo sapiens
Database: Harmonizome dataset DisGeNET Gene-Disease Associations
Link: https://www.disgenet.org/browser/0/1/0/C0524988
Set type: disease
Association: gene-disease associations curated from genetic association studies
Measurement: genetic association by data aggregation from genome-wide association and other genetic association studies

Genes (14):
- GLI3 (GLI family zinc finger 3)
- PAPPA (pappalysin 1)
- IL18 (interleukin 18)
- TNF (tumor necrosis factor)
- MYD88 (MYD88 innate immune signal transduction adaptor)
- HFE (homeostatic iron regulator)
- IL1A (interleukin 1 alpha)
- IL1RN (interleukin 1 receptor antagonist)
- NLRP3 (NLR family pyrin domain containing 3)
- HAMP (hepcidin antimicrobial peptide)
- IL6 (interleukin 6)
- CCL2 (C-C motif chemokine ligand 2)
- IL1B (interleukin 1 beta)
- MPO (myeloperoxidase)
